limb joint morphogenesis (GO:0036022)
Rattus norvegicus, miEAA, GO Annotations indirect mature

microRNAs (1):
rno-miR-29b-3p
